# NORADRENALINE

Organism: Homo sapiens
Source: DGIdb

Targets (8):
- ADRB2 (adrenoceptor beta 2): agonist; GuideToPharmacology
- RECQL (RecQ like helicase): DTC
- HSD17B10 (hydroxysteroid 17-beta dehydrogenase 10): DTC
- KDM4E (lysine demethylase 4E): DTC
- HIF1A (hypoxia inducible factor 1 subunit alpha): DTC
- DRD1 (dopamine receptor D1): agonist; GuideToPharmacology
- DRD5 (dopamine receptor D5): agonist; GuideToPharmacology
- ADRB1 (adrenoceptor beta 1): agonist; GuideToPharmacology
